Organism: Homo sapiens
Source: ChEA3 tissue library, innate immunity
Content: genes co-expressed with the factor in samples of this tissue

Co-expressed genes (300):
TAF1 RFX7 URI1 GATAD2B KMT2C RBM33 SIKE1 EEF1G SSX2IP DCAF16 DLG1 FAF1 L3MBTL1 NKTR LARS1 SMC4 TCERG1 EEF2 ARID1B SRRM1 RBMX SMARCC1 CCDC14 ARMH1 TCEA1
IRF2BP2 SIN3A CHD6 LIG3 RPL4 HNRNPUL1 RBM26 USP48 SETD2 CTDSPL2 MYO9A HPS4 RPL11 ARID1A CCDC136 ILF3 ZMYM3 KIAA1143 SATB1 ANP32A RBM12B THOC2 MEIS1 MYB PDK1
ANKRD36 AFF2 TRIM44 RCOR3 PRKDC LMAN1 PBX2 PABPC1 HERC2P9 CCNB1IP1 ASS1 ZC3H11A ZNF609 HNRNPK POGZ TPR MSH6 R3HDM1 ARHGAP11A IRX3 EP400 EIF3H PRRC2C MBTD1 FDFT1
CHD4 GFI1 XPOT ANAPC1 PHF6 EIF3E CTC-471F3.5 PHF3 NSD2 RFC1 ZMYM4 HNRNPD DPY19L3 DROSHA ODF2 PHC3 SSRP1 BAZ1B UNC79 IREB2 SETD5 U2SURP CSNK2A1 ADNP PDHB
AK2 KRR1 RPRD2 SLTM BCLAF1 RP11-162G10.1 CCAR1 KBTBD11 NIPSNAP1 GLG1 PDS5A CTSG C12orf76 RPL22 LRRC58 PCNT MDC1 TOMM20 ARHGAP19 GOLGA8R TUBGCP3 MCAM ZNF445 TSLIG2 ZNF451
MTBP CARF NR2C2 ATXN2 STARD9 HP1BP3 CEP57 HECTD4 ALDH18A1 ZKSCAN8 RPL36A RPL26 CLASP1 ACSS1 GPSM2 MSRB3 NONO AGO3 PDCD7 GDF11 TTBK2 DGKD PKP4 TRRAP RPS4X
ZNF713 C11orf58 RPS8 MBD5 USP34 BBX MOK TOP2B PDIA5 TASOR ANKRD17 RBM5 ANP32E MDN1 CSPP1 RAB44 TGM5 PMS1 AKAP9 CCDC88C MAP7D3 MED13L RAB27B LMO1 RP11-382B18.5
TSPAN12 PNISR TNRC6A ANKRD36C HMG20A GOLGA8N HERC2 ZHX3 EPM2AIP1 CDK13 LRRC37BP1 SMC1A ATL2 UPF2 TIAL1 GIGYF2 UBN2 NEDD9 RP11-33B1.1 CPAP RPL37 MAP2K5 HNRNPA1 PPARGC1A TTC17
TFCP2 DENR STX16 PDP2 UBR5 CENPF TAF6 HOXC10 STRBP MYCBP2 SLC25A36 STXBP5L NACA CREBZF ZC3H14 EIF4B TAF4 PDS5B SNRNP200 CELF2 INCENP PHGDH KIAA1958 NDUFC2-KCTD14 ZNF280D
POM121C TUT4 STK35 GOLGA8M CUL7 FRY AGPAT5 OLA1 HNRNPU SUPT16H SLC38A1 EPHB4 GLO1 CACNB4 DDX17 EMSY RNF39 TCF12 IGF2BP3 PHF20L1 CTCF PUM2 PRC1 POU2F1 ZNF275
TRERF1 HOXA10 AHDC1 HERC1 ZNF292 TMEM97 PPP1R12B ANKRD28 ZNF638 CIT PIK3R1 ZRANB2 RPL5 ASNS ANKRD11 IPO9 SRD5A1 ZNF24 KIF15 GMPS MTA1 ADGRA2 PTCH1 CNTNAP4 E2F5
PCBP2 TSHZ1 PM20D2 ZBTB44 PPP3R1 TNRC6B NEK1 SRP72 MAML3 KMT2A ZKSCAN1 MEF2D PIK3C2B TBL1XR1 UBE4B VPS13A MAPK8IP3 PHF14 HNRNPA3 LUC7L3 MIB1 NPR2 CLTCL1 NHLRC2 ADD1

Transcription factor: SMAD3 (SMAD family member 3)
